Organism: Sus scrofa
Source: Gene Ontology annotations
Aspect: biological process
Evidence codes: IEA electronic annotation

Genes annotated directly (1):
- CHRNA3 (cholinergic receptor nicotinic alpha 3 subunit): involved in, IEA

GO term: synaptic transmission involved in micturition
The process of communication from a neuron to a smooth muscle in the bladder that contributes to the expulsion of urine from the body.
Identifier: GO:0060084
Parent terms: is a neuromuscular synaptic transmission; part of micturition
